Organism: Homo sapiens
Source: Harmonizome dataset GeneRIF Biological Term Annotations
Set type: biological term
Association: gene-biological term associations from literature-supported statements describing functions of genes
Measurement: association by literature curation

Genes (21):
- MLH1 (mutL homolog 1)
- ATR (ATR checkpoint kinase)
- CCND1 (cyclin D1)
- IFNGR1 (interferon gamma receptor 1)
- CHFR (checkpoint with forkhead and ring finger domains)
- ANXA10 (annexin A10)
- AGO2 (argonaute RISC catalytic component 2)
- CXCL8 (C-X-C motif chemokine ligand 8)
- KRAS (KRas proto-oncogene, GTPase)
- TCF7L2 (transcription factor 7 like 2)
- ACVR2A (activin A receptor type 2A)
- HNF1A (HNF1 homeobox A)
- LEPR (leptin receptor)
- KMT2C (lysine methyltransferase 2C)
- AIM2 (absent in melanoma 2)
- TNRC6A (trinucleotide repeat containing adaptor 6A)
- PRKCSH (PRKCSH beta subunit of glucosidase II)
- BRAF (B-Raf proto-oncogene, serine/threonine kinase)
- MBD4 (methyl-CpG binding domain 4, DNA glycosylase)
- BMPR2 (bone morphogenetic protein receptor type 2)
- MSH6 (mutS homolog 6)

Gene list: msih
